axial muscle
Mus musculus, Alliance of Genome Resources curated wild-type expression

Identifier: EMAPA:18167
Parent terms: is a skeletal muscle; part of axial musculature
Child terms with annotated genes: erector spinae (5); ilio-psoas (4); intercostal muscle (109); quadratus lumborum (3); serratus muscle (4); psoas muscle (4)
Aspect: anatomical structure

Genes expressed here (30):
- Atp2a1 (ATPase, Ca++ transporting, cardiac muscle, fast twitch 1): (TS28, RT-PCR) PMID:32086392
- Tgfb1i1 (transforming growth factor beta 1 induced transcript 1): (TS22, RNA in situ) PMID:11437454
- Adm (adrenomedullin): (TS22, RNA in situ) PMID:9724050
- Ruvbl2 (RuvB-like AAA ATPase 2): (TS23, RNA in situ) PMID:21267068
- Prrx1 (paired related homeobox 1): (TS23, RNA in situ) PMID:1360403
- Baalc (brain and acute leukemia, cytoplasmic): (TS23, immunohistochemistry) PMID:15749074
- Thbs4 (thrombospondin 4): (TS23, RNA in situ) PMID:21267068
- Fgf6 (fibroblast growth factor 6): (TS24, RNA in situ) PMID:8223280
- Rasl11b (RAS-like, family 11, member B): (TS23, RNA in situ) PMID:21267068
- Fn1 (fibronectin 1): (TS24, immunohistochemistry) PMID:8937746
- Ahr (aryl-hydrocarbon receptor): (TS23, immunohistochemistry) PMID:8589437
- Itga6 (integrin alpha 6): (TS22, immunohistochemistry) PMID:15739233
- Nat10 (N-acetyltransferase 10): (TS23, RNA in situ) PMID:21267068
- Gclc (glutamate-cysteine ligase, catalytic subunit): (TS23, RNA in situ) PMID:21267068
- St6galnac6 (ST6 (alpha-N-acetyl-neuraminyl-2,3-beta-galactosyl-1,3)-N-acetylgalactosaminide alpha-2,6-sialyltransferase 6): (TS23, RNA in situ) PMID:21267068
- Tgfb1 (transforming growth factor, beta 1): (TS22, RNA in situ) PMID:9724050
- Rnd3 (Rho family GTPase 3): (TS22, knock-in reporter) PMID:21552537
- Sdr42e1 (short chain dehydrogenase/reductase family 42E, member 1): (TS23, RNA in situ) PMID:21267068
- Cited1 (Cbp/p300-interacting transactivator with Glu/Asp-rich carboxy-terminal domain 1): (TS23, RNA in situ) PMID:21267068
- Mirg (miRNA containing gene): (TS23, RNA in situ) PMID:22033866
- Mmgt1 (membrane magnesium transporter 1): (TS23, RNA in situ) PMID:21267068
- Epha3 (Eph receptor A3): (TS23, RNA in situ) PMID:21267068
- Nxpe2 (neurexophilin and PC-esterase domain family, member 2): (TS23, RNA in situ) PMID:21267068
- Pdgfa (platelet derived growth factor, alpha): (TS22, RNA in situ) PMID:1451656
- Six1 (sine oculis-related homeobox 1): (TS23, RNA in situ) PMID:7720577
- Hjv (hemojuvelin BMP co-receptor): (TS28, RNA in situ) PMID:15053976
- Met (met proto-oncogene, receptor tyrosine kinase): (TS23, RNA in situ) PMID:8408200
- Stat1 (signal transducer and activator of transcription 1): (TS23, RNA in situ) PMID:21267068
- Ldb3 (LIM domain binding 3): (TS28, RT-PCR) PMID:32086392
- Ntn1 (netrin 1): (TS23, RNA in situ) PMID:21267068

Further genes annotated to more specific terms (106):
Gjd4, Sun1, Lrrc32, Tead4, Sun2, Smtnl1, Utrn, Gap43, Ribc2, Rrad, Hpn, Eno3, Capn6, Serpina5, Pmp22, Syp, Lmna, Lama2, Rtl1, Ankrd2, Cdkn1c, Eya2, Nbn, Syn3, Myh3,
Acta2, Sema3b, Dmwd, Chrng, Agrn, Ceacam1, Dnm1, Ankrd1, Pax7, Sv2a, Cryab, Mef2b, Syn2, Myog, Myh7, Ndrg2, Meox2, Cep164, Gtf2ird1, Vegfb, Gja5, Myf5, Prkar1a, Prkaca, Tmem14c,
Fgfr4, Rxrg, Pygm, Myoz1, Adamts5, Arx, Actc1, Scx, Grb14, Ca9, Nefh, Syn1, Set, Myl3, Syne1, Stx1a, Fgf5, Actn2, Grb10, Trim54, Sox8, Sv2b, Myod1, Adamtsl5, Cdh15,
Musk, Chrna1, Sv2c, Des, Fgfrl1, Rapsn, Rian, Prkd3, Ncam1, Pdlim7, Mc1r, Gja1, Nefm, Meg3, Igf1, Jade1, Cmklr1, Gdnf, Myl1, Prox1, Peg10, Dmd, Popdc2, Bmp5, Atxn3,
Pitx2, Dag1, Csrp3, Zfp354c, Myh7b, Flnc
